negative regulation of protein phosphorylation (GO:0001933)
Caenorhabditis elegans, WormEnrichr library GO Biological Process AutoRIF

Set type: genes linked to the term through PubMed papers that mention both

Genes (49):
dpy-21, cki-1, rpm-1, cdk-1, gcy-27, daf-4, rict-1, mbk-2, lin-45, gcy-33, hpl-2, let-60, wee-1.3, rgs-3, daf-14, egl-4, odr-1, flr-1, cdt-1, cdc-6, nrde-3, rgs-2, egg-4, mpk-1, sli-1,
flr-4, daf-1, sun-1, set-1, gcy-34, cdk-11.1, gsk-3, sax-1, fsn-1, dsb-2, F46C5.9, daf-8, daf-16, daf-3, cul-4, lig-4, set-4, daf-7, dsb-1, egg-5, cosa-1, let-23, sta-1, lin-1
